dITP diphosphatase activity
Arabidopsis thaliana, Gene Ontology annotations

Catalysis of the reaction: dITP + H2O = dIMP + H+ + diphosphate.

Identifier: GO:0035870
Synonyms: 2'-deoxyinosine-5'-triphosphate pyrophosphohydrolase activity; deoxyinosine triphosphate pyrophosphatase activity; dITP pyrophosphatase activity
Parent terms: is a nucleoside triphosphate diphosphatase activity
Aspect: molecular function
Evidence codes: IBA biological aspect of ancestor; IEA electronic annotation

Genes annotated directly (1):
- AT4G13720 (Inosine triphosphate pyrophosphatase family protein): enables, IBA; IEA
